# GDF5

Organism: Homo sapiens
Source: Enrichr library BioPlex 2017
Set type: proteins that physically interact with the named protein or belong to its complex
Resource: http://bioplex.hms.harvard.edu/

Genes (20):
- DUSP14 (dual specificity phosphatase 14)
- KPRP (keratinocyte proline rich protein)
- CRYAB (crystallin alpha B)
- SERPINB7 (serpin family B member 7)
- RAB3IP (RAB3A interacting protein)
- PLCD1 (phospholipase C delta 1)
- FABP4 (fatty acid binding protein 4)
- VSIG8 (V-set and immunoglobulin domain containing 8)
- SNRK (SNF related kinase)
- CALML5 (calmodulin like 5)
- SELENBP1 (selenium binding protein 1)
- SERPINB5 (serpin family B member 5)
- SERPINB2 (serpin family B member 2)
- CALML3 (calmodulin like 3)
- LRRC15 (leucine rich repeat containing 15)
- RAB3IL1 (RAB3A interacting protein like 1)
- CRABP2 (cellular retinoic acid binding protein 2)
- SERPINB13 (serpin family B member 13)
- PKP3 (plakophilin 3)
- TMEM102 (transmembrane protein 102)
